# D-glucose transmembrane transport

Organism: Sus scrofa
Source: Gene Ontology annotations
Aspect: biological process
Evidence codes: IBA biological aspect of ancestor; IDA direct assay; IEA electronic annotation; ISS sequence or structural similarity

The process in which D-glucose is transported across a membrane.

Genes annotated directly (4):
- SLC5A4 (solute carrier family 5 member 4): involved in, IDA PMID:8077195
- SLC2A12 (solute carrier family 2 member 12): involved in, IBA
- SLC2A10 (solute carrier family 2 member 10): involved in, IBA
- SLC2A8 (solute carrier family 2 member 8): involved in, IBA

Genes annotated directly: involved in, IEA (6):
- SLC2A7 (solute carrier family 2 member 7)
- SLC45A1 (solute carrier family 45 member 1)
- LOC102159834 (sodium/glucose cotransporter 1)
- SLC5A1 (solute carrier family 5 member 1)
- SLC5A2 (solute carrier family 5 member 2)
- SLC2A9 (solute carrier family 2 member 9)

Genes annotated directly: involved in, IEA; ISS (4):
- SLC2A1 (solute carrier family 2 member 1)
- SLC2A2 (solute carrier family 2 member 2)
- SLC2A3 (solute carrier family 2 member 3)
- SLC2A4 (solute carrier family 2 member 4)

Further genes annotated to more specific terms (6):
- SLC27A1 (solute carrier family 27 member 1)
- SLC27A4 (solute carrier family 27 member 4)
- SLC2A11 (solute carrier family 2 member 11)
- SLC2A5 (solute carrier family 2 member 5)
- TRARG1 (trafficking regulator of GLUT4 (SLC2A4) 1)
- ZDHHC7 (zinc finger DHHC-type palmitoyltransferase 7)

Identifier: GO:1904659
Synonyms: glucose transmembrane transport
Parent terms: is a hexose transmembrane transport
Child terms with annotated genes: renal D-glucose absorption (4); D-glucose import across plasma membrane (17)
